AMY2A (Homo sapiens): relations recorded in MSigDB transcription factor motif sets

AMY2A has its expression controlled by AR; ATF2; ESRRA; IRF7; NFIL3; NR3C1; PGR; RORA; SF1.